microRNA set: reelin receptor activity
Species: Homo sapiens
Database: miEAA, miRPathDB GO Molecular function mature

microRNAs (1):
hsa-miR-130b-3p
